GO term: regulation of DNA replication
Species: Candida dubliniensis CD36
Database: Gene Ontology annotations
Description: Any process that modulates the frequency, rate or extent of DNA replication.
Identifier: GO:0006275
Parent terms: is a regulation of DNA metabolic process
Regulates: regulates DNA replication
Child terms with annotated genes: negative regulation of DNA replication (1); positive regulation of DNA replication (6); regulation of DNA-templated DNA replication (6)
Aspect: biological process
Evidence codes: IEA electronic annotation

Genes annotated directly (1):
- POL30 (proliferating cell nuclear antigen): acts upstream of or within, IEA

Further genes annotated to more specific terms (6):
CD36_21800, CDC28, CDC6, CDC7, MEC1, TEL1
